Organism: Homo sapiens
Source: Harmonizome dataset CTD Gene-Chemical Interactions
Set type: chemical
Association: gene-chemical associations by manual literature curation
Measurement: association by literature curation

Genes (16):
MKI67 CAT BCL2 CASP7 PTGS2 GSR AHR CYP2E1 BAD TNF TP53 CASP9 CASP3 XDH PCNA NOS2

Gene set: Diosmin
Link: http://ctdbase.org/detail.go?type=chem&acc=D004145
